Cell type: CD8 T cells, Pancreas
Species: Homo sapiens
Database: singleCellBase
Papers: Accumulation of long-chain fatty acids in the tumor microenvironment drives dysfunction in intrapancreatic CD8+ T cells
Tissue: Pancreas

Markers, PMID 32491160 (2):
- CD8A (CD8 subunit alpha)
- CD8B (CD8 subunit beta)
